HMGCL (Homo sapiens): relations recorded in curated interaction databases

HMGCL interacts with ACADVL (BioGRID) [PMID 26186194, 28514442, 33961781]; ACO2 (BioGRID) [PMID 35831314]; ADAMTS10 (IntAct/BioGRID) [PMID 21900206]; AKR1C2 (BioGRID) [PMID 35831314]; ALAS1 (BioGRID) [PMID 26186194, 28514442, 33961781]; ALDH4A1 (BioGRID) [PMID 31536960]; ARL6IP1 (IntAct/BioGRID) [PMID 21900206]; ATPAF2 (BioGRID) [PMID 33961781]; BIRC3 (BioGRID) [PMID 30948266]; CA2 (BioGRID) [PMID 35831314]; CAT (IntAct/BioGRID) [PMID 29568061]; CCNF (BioGRID) [PMID 36114006]; COTL1 (BioGRID) [PMID 35831314]; COX17 (BioGRID) [PMID 31536960]; CTDSP1 (BioGRID) [PMID 33961781]; CUL4A (BioGRID) [PMID 32235678]; CYB5R3 (BioGRID) [PMID 31536960]; DBT (BioGRID) [PMID 33961781]; DNAJA1 (IntAct/BioGRID) [PMID 21900206]; ESD (BioGRID) [PMID 35831314]; ETFA (BioGRID) [PMID 35831314]; ETFB (BioGRID) [PMID 35831314]; FABP3 (BioGRID) [PMID 31536960]; FASTKD1 (BioGRID) [PMID 33961781]; FBXO21 (BioGRID) [PMID 26186194, 33961781].
HMGCL interacts with FPGS (BioGRID) [PMID 26186194, 28514442, 33961781]; GATD3 (BioGRID) [PMID 35831314]; GLS (BioGRID) [PMID 26186194, 28514442, 33961781]; GSTO1 (BioGRID) [PMID 35831314]; GTF2B (IntAct/BioGRID) [PMID 21988832]; HES1 (IntAct/BioGRID) [PMID 21900206]; HMGCLL1 (BioGRID) [PMID 28514442, 33961781]; HSCB (IntAct/BioGRID) [PMID 28380382]; HSD17B10 (BioGRID) [PMID 22496890]; INHBA (BioGRID) [PMID 31536960]; INS (BioGRID) [PMID 32457219]; IVD (BioGRID) [PMID 33961781]; KGD4 (BioGRID) [PMID 33961781]; L2HGDH (BioGRID) [PMID 33961781]; LSM12 (BioGRID) [PMID 26344197]; LYPLAL1 (BioGRID) [PMID 31536960]; MCCC2 (BioGRID) [PMID 26344197]; MGME1 (BioGRID) [PMID 26186194, 28514442, 33961781]; MIPEP (BioGRID) [PMID 33961781]; MS4A7 (IntAct/BioGRID/HPRD) [PMID 16169070]; MSRB2 (BioGRID) [PMID 31536960]; NTAQ1 (BioGRID) [PMID 28514442, 33961781]; PCCB (BioGRID) [PMID 33961781]; PEX5 (BioGRID) [PMID 20178365]; PGM2 (BioGRID) [PMID 35831314].
HMGCL interacts with PIR (BioGRID) [PMID 26344197]; PLEKHA4 (BioGRID) [PMID 31091453]; PNPT1 (BioGRID) [PMID 26186194, 33961781]; RAB11A (BioGRID) [PMID 31536960]; RAB1A (BioGRID) [PMID 31536960]; RAB7A (BioGRID) [PMID 31536960]; RNF126 (IntAct/BioGRID) [PMID 21900206]; SIRT4 (IntAct) [PMID 25525879]; TIGAR (BioGRID) [PMID 35831314]; TOMM40 (BioGRID) [PMID 26344197]; TRIM67 (BioGRID) [PMID 36215168]; TXNDC12 (BioGRID) [PMID 31536960].